Aedes albopictus densovirus Boublik/1994: curated Gene Ontology annotations
Source: UniProt-GOA
Evidence codes: ISS sequence or structural similarity

host cell nucleus (cellular component, GO:0042025)
- NS1 (Initiator protein NS1): located in, ISS

ATP hydrolysis activity (molecular function, GO:0016887)
- NS1: enables, ISS
